Organism: Homo sapiens
Source: SMPDB, Enrichment Map gene sets

Genes (5):
- ACP1 (acid phosphatase 1)
- ENPP1 (ectonucleotide pyrophosphatase/phosphodiesterase 1)
- FLAD1 (flavin adenine dinucleotide synthetase 1)
- RFK (riboflavin kinase)
- TYR (tyrosinase)

Pathway: Riboflavin Metabolism
Identifier: SMP0000070
